'de novo' AMP biosynthetic process
Homo sapiens, Gene Ontology annotations

The chemical reactions and pathways resulting in the formation of adenosine monophosphate (AMP) from inosine 5'-monophosphate (IMP).

Identifier: GO:0044208
Parent terms: is a AMP biosynthetic process
Aspect: biological process
Evidence codes: IBA biological aspect of ancestor; IDA direct assay; IEA electronic annotation; IMP mutant phenotype

Genes annotated directly (8):
- ADSL (adenylosuccinate lyase): involved in, IBA; IEA
- ADSS1 (adenylosuccinate synthase 1): involved in, IBA; IEA
- ADSS2 (adenylosuccinate synthase 2): acts upstream of or within, IMP PMID:27590927 | involved in, IDA PMID:27590927; IBA; IEA
- ATIC (5-aminoimidazole-4-carboxamide ribonucleotide formyltransferase/IMP cyclohydrolase): acts upstream of or within, IDA PMID:26588576 | involved in, IDA PMID:26588576; IEA
- GART (phosphoribosylglycinamide formyltransferase, phosphoribosylglycinamide synthetase, phosphoribosylaminoimidazole synthetase): acts upstream of or within, IDA PMID:2183217 | involved in, IDA PMID:2183217; IEA
- PAICS (phosphoribosylaminoimidazole carboxylase and phosphoribosylaminoimidazolesuccinocarboxamide synthase): acts upstream of or within, IMP PMID:27590927 | involved in, IDA PMID:27590927
- PFAS (phosphoribosylformylglycinamidine synthase): acts upstream of or within, IMP PMID:27590927 | involved in, IDA PMID:27590927
- PPAT (phosphoribosyl pyrophosphate amidotransferase): involved in, IEA
